# regulation of DNA replication

Organism: Rattus norvegicus
Source: Gene Ontology annotations
Aspect: biological process
Evidence codes: IBA biological aspect of ancestor; IEA electronic annotation; IMP mutant phenotype; ISO sequence orthology; ISS sequence or structural similarity

Any process that modulates the frequency, rate or extent of DNA replication.

Genes annotated directly (10):
- LOC134486093 (uncharacterized LOC134486093): involved in, IBA
- Zbtb38 (zinc finger and BTB domain containing 38): involved in, ISS; ISO
- Id3 (inhibitor of DNA binding 3): involved in, IMP PMID:15966691
- Smc3 (structural maintenance of chromosomes 3): involved in, ISS; ISO
- Obi1 (ORC ubiquitin ligase 1): involved in, IEA; IBA; ISO
- Rbbp6 (RB binding protein 6, ubiquitin ligase): involved in, IBA; ISO
- Pcna (proliferating cell nuclear antigen): involved in, IEA
- Orc3 (origin recognition complex, subunit 3): involved in, ISS; ISO
- Mcidas (multiciliate differentiation and DNA synthesis associated cell cycle protein): involved in, IEA
- Ino80e (INO80 complex subunit E): involved in, IBA; IEA; ISO

Genes annotated directly: involved in, ISO (22):
Actl6a, Actr8, Baz1a, Chrac1, Dscc1, Ehmt2, Esco1, Esco2, Fbxo5, Jade1, Jade2, Jade3, Kat7, Mcrs1, Meaf6, Nucks1, Pole3, Ruvbl1, Tfpt, Uchl5, Usp37, Yy1

Genes annotated directly: involved in, IEA; ISO (13):
Ccna2, Ruvbl2, Ino80c, Ankrd17, Ino80b, Orc5, Nfrkb, Ino80d, Gmnn, Actr5, Smarca5, Ino80, Ing5

Further genes annotated to more specific terms (71):
Ager, Aicda, Atad5, Atf1, Atg7, Atr, Atrx, Brpf3, Cacybp, Cdc42, Cdc7, Cdk1, Cdk2, Cdt1, Cst3, Ctc1, Dach1, Dbf4, Dhx9, Dynll1, E2f7, E2f8, Egfr, Endog, Enpp7,
Ereg, Faf1, Fgfr1, Gli1, Gli2, Gtpbp4, Hcrt, Hmgb1, Hras, Il6, Ilkap, Inppl1, Ins2, Jun, Kctd13, Lig3, Map2k4, Mapk15, Mapk8, Mas1, Met, Mettl4, Mtnap1, Npm1, Npm2,
Nuggc, Pdgfb, Pds5a, Rac1, Rad17, Senp2, Slfn9, Ssbp1, Stn1, Terf1, Ticrr, Timeless, Tipin, Tnfaip1, Tp53, Tspyl2, Ucn, Wapl, Wiz, Wrnip1, Zmpste24

Identifier: GO:0006275
Parent terms: is a regulation of DNA metabolic process
Regulates: regulates DNA replication
Child terms with annotated genes: negative regulation of DNA replication (22); positive regulation of DNA replication (48); regulation of DNA-templated DNA replication (33)
